Stiff person syndrome
Homo sapiens, Enrichr library Rare Diseases GeneRIF ARCHS4 Predictions

Set type: genes associated with a disease
Resource: https://www.ncbi.nlm.nih.gov/gene/about-generif

Genes (200):
ABCC8, ADGRB2, AK5, APBA1, APBB1, APLP1, ARNT2, ASPNAT, ATP1A3, ATP2B2, ATP2B3, ATP6V0A1, ATP6V0E2, ATP6V1B2, ATP6V1G2, BEX1, BLCAP, BMERB1, BRSK1, BSN, CADM3, CALM1, CAMK2A, CAMKK2, CDK5R1,
CDK5R2, CELF3, CEND1, CHD5, CHN1, CHRM1, CLCN4, CLIP3, CLSTN3, CNTN1, CPE, CPLX1, CPLX2, DIRAS2, DLG4, DLGAP1, DNAJC6, DNM1, DNM3, DOCK3, DYNC1I1, ENO2, EPB41L1, FAIM2, FAM163B,
FBXL16, FEZ1, FXYD6, GABBR1, GABRA1, GABRD, GABRG2, GAS7, GDI1, GNAO1, GNAS, GPRASP1, GRIA2, GRIN1, HCN2, HPCA, HPCAL4, IDS, INA, JPH3, KCNA2, KCNC1, KCNC2, KCNJ9, KCNMA1,
KCNQ2, KCNS1, KIAA0513, KIF1A, KIF3C, KIF5A, KLC1, LGI3, LYNX1, MAP1A, MAP2, MAPK10, MAPK8IP2, MAPRE3, MAPT, MOAP1, NAP1L2, NAP1L5, NAPB, NCDN, NCS1, NDFIP1, NDRG4, NMNAT2, NPTXR,
NRCAM, NRXN3, NSG1, OLFM1, PACSIN1, PCLO, PCSK1N, PDE1A, PDE8B, PHF24, PHYHIP, PJA2, PLPPR2, PLPPR4, PNMA1, PNMA2, PNMA8B, PPP2R2C, PPP2R5B, PPP3R1, PREPL, PRKAR1B, PRKCG, PRNP, PSD,
PTPN5, PTPRN, PTPRN2, RAB3A, RAB3C, RAB6B, RAP1GAP, RASGRF1, RIMS3, RPH3A, RTN1, RTN3, RUNDC3A, RUSC2, SCAMP5, SCD5, SCG2, SCG3, SERINC1, SERPINI1, SH3GL2, SHTN1, SLC12A5, SLC17A7, SLC1A2,
SLC22A17, SLC32A1, SLC4A10, SLC6A1, SLC6A17, SLC8A2, SNAP25, SNAP91, SNCB, SNPH, SPRYD3, SPTBN4, ST8SIA3, ST8SIA5, STX1A, STX1B, STXBP1, SULT4A1, SV2A, SV2B, SYN1, SYN2, SYNGR1, SYNJ1, SYP,
SYT1, SYT11, SYT7, TERF2IP, TIAM1, TMEM130, TMEM151B, TMEM179, TMEM59L, TMOD2, TOLLIP, TPPP, TSPAN7, TUBB2A, TUBB4A, TUBG2, UNC13A, USP11, VAMP2, VSNL1, WASF1, WBP2, WSCD2, YWHAH, ZNF365
